Disease: ventriculomegaly - cystic kidney disease
Species: Caenorhabditis elegans
Database: Alliance of Genome Resources disease annotations
Description: A syndrome characterized by onset in utero of dilated cerebral ventricles and microscopic renal tubular cysts that has material basis in homozygous or compound heterozygous mutation in the CRB2 gene on chromosome 9q33.3.
Identifier: DOID:0111625
Synonyms: congenital nephrosis-cerebral ventriculomegaly syndrome; cystic kidney disease with ventriculomegaly; VMCKD
Parent terms: is a autosomal recessive disease; is a hydrocephalus; is a syndrome; is a cystic kidney disease; is a Ventriculomegaly
Evidence codes: IEA electronic annotation

Associated genes (1):
- crb-1 (uncharacterized protein): implicated via orthology, IEA based on CRB2 (Hsa)
